# primitive heart tube

Organism: Danio rerio
Source: ZFIN single-gene phenotypes, by affected structure or process
Aspect: zebrafish anatomy

Multi-tissue structure that arises from the heart rudiment and will become the heart tube.

Genes whose perturbation gives this phenotype (8):
- ajuba (ajuba LIM protein): (increased distribution) ncv11Tg; ncv47Tg + MO1-ajuba ZDB-PUB-180530-37
- chrd (chordin): (inverted) WT + MO1-chrd ZDB-PUB-101011-54; (bilateral) WT + MO1-chrd ZDB-PUB-101011-54
- cox5aa (cytochrome c oxidase subunit 5Aa): (spatial pattern) WT + MO1-cox5aa ZDB-PUB-190517-2
- hey2 (hes related family bHLH transcription factor with YRPW motif 2): (increased distribution) hey2<hsc25/hsc25> ZDB-PUB-181026-14; (shape) hey2<hsc25/hsc25> ZDB-PUB-181026-14
- setdb2 (SET domain bifurcated histone lysine methyltransferase 2): (centered) WT + MO2-setdb2 ZDB-PUB-110128-11; (mislocalised radially) WT + MO2-setdb2 ZDB-PUB-110128-11
- sox17 (SRY-box transcription factor 17): (inverted) WT + MO2-sox17 ZDB-PUB-101011-54; (bilateral) WT + MO2-sox17 ZDB-PUB-101011-54
- spaw (southpaw): (decreased length) twu34Tg + MO1-spaw ZDB-PUB-130405-5; (bilateral symmetry) twu34Tg + MO1-spaw ZDB-PUB-130405-5
- tbxta (T-box transcription factor Ta): (bilateral symmetry) twu34Tg + MO3-tbxta ZDB-PUB-130405-5

Further genes annotated to more specific terms (19):
apc, atf3, axin1, ccm2, cdh5, fn1b, gaa, gnptab, has2, hoxb5b, kctd10, klf2a, med10, myh6, npnta, pbx4, smyd1b, tie1, vegfaa

Identifier: ZFA:0000149
Parent terms: is a anatomical entity; is a multi-tissue structure; part of cardiovascular system; part of pericardial region
Child terms with annotated genes: cardiac jelly (15); presumptive cardiac ventricle primitive heart tube (3); presumptive atrium primitive heart tube (2)
